microRNA set: response to glycoside
Species: Homo sapiens
Database: miEAA, miRPathDB GO Biological process mature

microRNAs (1):
hsa-miR-26a-5p
